production of miRNAs involved in gene silencing by miRNA
Homo sapiens, miEAA, miRPathDB GO Biological process mature

microRNAs (37):
hsa-miR-107, hsa-miR-624-3p, hsa-miR-30a-5p, hsa-miR-133b, hsa-miR-424-5p, hsa-miR-29b-1-5p, hsa-miR-130b-3p, hsa-miR-15a-5p, hsa-miR-497-5p, hsa-miR-26a-5p, hsa-let-7b-5p, hsa-miR-125a-5p, hsa-miR-574-3p, hsa-miR-30d-5p, hsa-let-7a-5p, hsa-miR-31-3p, hsa-miR-152-3p, hsa-miR-130a-3p, hsa-miR-30c-5p, hsa-miR-300, hsa-miR-200a-3p, hsa-miR-222-3p, hsa-miR-19a-3p, hsa-miR-18a-5p, hsa-miR-323a-3p,
hsa-miR-16-5p, hsa-miR-101-3p, hsa-miR-195-5p, hsa-miR-590-5p, hsa-miR-148a-3p, hsa-miR-145-5p, hsa-miR-15b-5p, hsa-miR-103a-3p, hsa-miR-125b-5p, hsa-miR-203a-3p, hsa-miR-146a-5p, hsa-miR-652-3p
